Cell type: pelvic ganglion nNOS neuron, peripheral nervous system
Species: Homo sapiens
Database: Human Reference Atlas ASCT+B tables
Located in: pelvic ganglion
Organ: peripheral nervous system
References: Muraoka (2018) http://dx.doi.org/10.1186/s12894-018-0369-9; http://dx.doi.org/10.1186/s12894-018-0369-9; Dixon (2000) http://dx.doi.org/10.1002/(SICI)1520-6777(2000)19:2%3C185::AID-NAU9%3E3.0.CO;2-2; http://dx.doi.org/10.1002/(SICI)1520-6777(2000)19:2%3C185::AID-NAU9%3E3.0.CO;2-2

Protein markers (1):
NOS1
